dimetindene
Homo sapiens, Probes & Drugs

Targets (17):
- ADRA1A (adrenoceptor alpha 1A): cellular pActivity 5.06
- ADRA2A (adrenoceptor alpha 2A): biochemical pActivity 4.82
- CHRM1 (cholinergic receptor muscarinic 1): cellular pActivity 5.85
- CHRM2 (cholinergic receptor muscarinic 2): antagonist; biochemical pActivity 7.11; cellular pActivity 7.35
- CHRM3 (cholinergic receptor muscarinic 3): cellular pActivity 6.72
- CHRM4 (cholinergic receptor muscarinic 4): cellular pActivity 6.39
- CHRM5 (cholinergic receptor muscarinic 5): cellular pActivity 6.1
- DRD1 (dopamine receptor D1): biochemical pActivity 5.19
- DRD3 (dopamine receptor D3): biochemical pActivity 5.19
- HRH1 (histamine receptor H1): antagonist; biochemical pActivity 8.1; cellular pActivity 9.16; drug target
- HRH3 (histamine receptor H3): biochemical pActivity 4.88
- HTR1A (5-hydroxytryptamine receptor 1A): biochemical pActivity 5.06
- KCNH2 (potassium voltage-gated channel subfamily H member 2): biochemical pActivity 5.57
- OPRM1 (opioid receptor mu 1): biochemical pActivity 5.15
- PTGS1 (prostaglandin-endoperoxide synthase 1): biochemical pActivity 4.71
- SLC6A2 (solute carrier family 6 member 2): biochemical pActivity 4.93
- SLC6A4 (solute carrier family 6 member 4): biochemical pActivity 4.86
